Organism: Homo sapiens
Source: Enrichr library Rare Diseases GeneRIF ARCHS4 Predictions
Set type: genes associated with a disease
Resource: https://www.ncbi.nlm.nih.gov/gene/about-generif

Genes (200):
ALPK3, KIF1C, ZER1, GPD1L, SPEG, AC092835.2, MYLK2, IL17D, HSPB8, HADHB, SVIL, S100A1, STAC3, OBSCN, PLPP7, APOBEC2, LMOD2, MMP21, UNC45B, ZCCHC24, PLEKHM2, POPDC1, KLHL31, HSPB2-C11orf52, FITM1,
GFAP, PYGM, EFCAB7, FHOD3, SLN, NPY6RP, DES, ACTN2, ACTA1, WI2-1896O14.1, ASB10, CKM, MYOM1, HMGN1P24, FYCO1, RP11-93I21.2, SGCG, GPRC5B, TRIM54, DNAJB2, SRL, CASQ2, PEBP4, RIGI, AC013461.1,
VPS4A, NKX2-5, MYZAP, PACSIN3, BICD2, LIMS2, SPHKAP, MLIP, ADSS1, SYNPO, CTNNA3, SH3BGR, NEBL, ITGA7, HRC, RHOQ, DHRS7C, HSPB6, MYL3, XIRP1, SNTA1, ADCY5, MYBPC3, RP11-415I12.2, MYH6,
CMYA5, RAB40AL, ALPK2, TXLNB, PGAM2, RP11-804H8.5, GOT1, PDE4DIP, ADPRHL1, PRSS44P, ATP2A2, TNNT1, SNX25, PKP2, NDST4, HSPB7, SMYD1, KCNJ12, CLIC5, SMPX, LDB3, SCN1B, JPH2, HS6ST3, PLN,
CKMT2, LRRC39, PPP1R3A, ASB2, MRAS, TOM1L2, NDRG2, MAP4, PTP4A3, ATPAF1, NMRK2, DVL1, EAF1, MFN2, RRAD, DCAF6, TNNC1, RPL3L, LRRFIP2, SCN5A, SHISA4, ACO2, ASAP1, BIN1, CARNS1,
IGSF11, SLC25A4, SYNPO2L, PPP1R3C, SMTNL2, ANKRD2, FHL2, OR6R2P, KLHL38, CUEDC1, MYOD1, POPDC2, COQ8A, C10orf71, DBNDD2, MB, TSPAN9, BRD7P5, SLC41A1, SYPL2, FBXO40, TNNI3, TCAP, COX6A2, PRKACA,
PPP1R12B, ENO3, CORO6, ZNF358, RBM24, MYOM3, LDHD, ZBTB47, PROB1, SGCA, CASQ1, FABP3, RYR2, SORBS1, SMARCD3, TOMM70, LRRC14B, CLTB, NFE2L1, TNNI3K, KIAA1549L, MYH7, CSRP3, TTN, TRDN,
SAMD4A, TMOD4, CDK18, ARL8A, TRIP10, THRA, HHATL, MYOZ2, PERM1, MYPN, TMOD1, STYXL2, TECRL, FAM120B, PDLIM5, MAPKAPK2, OGDH, TNNI1, HYCC2, SMCO1, MYOM2, GYS1, FXYD1, TKTL1, FHL1

Gene set: Cataract posterior polar 3
